Set: Congenital short bowel syndrome ORPHA:2301
Species: Homo sapiens
Database: Enrichr library Orphanet Augmented 2021
Set type: genes associated with a disease
Resource: http://www.orphadata.org/

Genes (102):
ACTN1, ADAM12, ADAMTS12, ADAMTS7, AFAP1, APCDD1L, ARHGEF10, ARSI, ARSJ, AXL, BMP1, CALU, CAV1, CAVIN1, CAVIN3, CCDC80, CD151, CHST3, CLMP, COL12A1, COL13A1, COL1A1, COL4A1, COL4A2, COL5A1,
COL5A2, COL6A1, COL6A2, CRIM1, CSPG4, EHD2, EVC, EXT1, FBN1, FGF2, FKBP10, FLNA, FN1, FOXC2, FOXL1, FRMD6, FSTL1, FSTL3, FZD2, GFPT2, GLI2, GLT8D2, GPR176, GPX8, HAS2,
HEG1, HSPG2, IGFBP6, ITGA3, ITGA5, ITGB1, JPH2, KIRREL1, LAMB1, LOX, LOXL1, LOXL2, LRRC15, LTBP2, MARVELD1, MFGE8, MMP2, MRC2, MRGPRF, MYH9, MYOF, NGF, NIBAN2, NID2, P3H1,
PAPPA, PCOLCE, PDLIM7, PLEC, PTPN14, PXDN, SERPINE1, SERPINH1, SHC1, SLC12A4, SNAI2, SRPX, SYDE1, TAGLN, TGFB1I1, THBS1, TNC, TPM2, TPM4, TRAM2, TSPAN4, TUBB6, TWIST2, VASN, VCL,
VEGFC, VGLL3
